# Myositis

Organism: Homo sapiens
Source: Human Phenotype Ontology gene annotations

A general term for inflammation of the muscles without respect to the underlying cause.

Genes with this phenotype in their diseases (46):
- KLRC4 (killer cell lectin like receptor C4): Behçet disease (ORPHA:117, occasional)
- LAMA2 (laminin subunit alpha 2): Laminin subunit alpha 2-related congenital muscular dystrophy (ORPHA:258, very frequent)
- SAT1 (spermidine/spermine N1-acetyltransferase 1): Pediatric systemic lupus erythematosus (ORPHA:93552, very rare)
- CD4 (CD4 molecule): Whipple disease (ORPHA:3452, occasional)
- IRF4 (interferon regulatory factor 4): Whipple disease (ORPHA:3452, occasional)
- CAPN3 (calpain 3): autosomal recessive limb-girdle muscular dystrophy type 2A (OMIM:253600)
- IL23R (interleukin 23 receptor): Behçet disease (ORPHA:117, occasional)
- IFIH1 (interferon induced with helicase C domain 1): Aicardi-Goutières syndrome (ORPHA:51, very rare)
- PTPN6 (protein tyrosine phosphatase non-receptor type 6): Sweet syndrome (ORPHA:3243, frequent)
- RNASEH2C (ribonuclease H2 subunit C): Aicardi-Goutières syndrome (ORPHA:51, very rare)
- MEFV (MEFV innate immunity regulator, pyrin): Sweet syndrome (ORPHA:3243, frequent); Behçet disease (ORPHA:117, occasional)
- TNFRSF1A (TNF receptor superfamily member 1A): TNF receptor 1-associated periodic fever syndrome (OMIM:142680, 3/158); Tumor necrosis factor receptor 1 associated periodic syndrome (ORPHA:32960, occasional)
- UBAC2 (UBA domain containing 2): Behçet disease (ORPHA:117, occasional)
- TREX1 (three prime repair exonuclease 1): Aicardi-Goutières syndrome (ORPHA:51, very rare)
- TLR4 (toll like receptor 4): Behçet disease (ORPHA:117, occasional)
- FOXP3 (forkhead box P3): Immune dysregulation-polyendocrinopathy-enteropathy-X-linked syndrome (ORPHA:37042, very rare)
- IL10 (interleukin 10): Behçet disease (ORPHA:117, occasional)
- HLA-B (major histocompatibility complex, class I, B): Behçet disease (ORPHA:117, occasional)
- OBSCN (obscurin, cytoskeletal calmodulin and titin-interacting RhoGEF): Genetic recurrent myoglobinuria (ORPHA:99845, frequent)
- PSMG2 (proteasome assembly chaperone 2): proteasome-associated autoinflammatory syndrome 4 (OMIM:619183, 1/1)
- HNRNPA2B1 (heterogeneous nuclear ribonucleoprotein A2/B1): inclusion body myopathy with early-onset Paget disease with or without frontotemporal dementia 2 (OMIM:615422)
- PSMB4 (proteasome 20S subunit beta 4): proteasome-associated autoinflammatory syndrome 3 (OMIM:617591)
- MT-CO1 (mitochondrially encoded cytochrome c oxidase I): Genetic recurrent myoglobinuria (ORPHA:99845, frequent)
- PSTPIP1 (proline-serine-threonine phosphatase interacting protein 1): PAPA syndrome (ORPHA:69126, occasional)
- RNASEH2B (ribonuclease H2 subunit B): Aicardi-Goutières syndrome (ORPHA:51, very rare)
- PSMB9 (proteasome 20S subunit beta 9): proteasome-associated autoinflammatory syndrome 6 (OMIM:620796, 3/3)
- RNU7-1 (RNA, U7 small nuclear 1): Aicardi-Goutières syndrome (ORPHA:51, very rare)
- IFNGR1 (interferon gamma receptor 1): Behçet disease (ORPHA:117, occasional)
- ADAR (adenosine deaminase RNA specific): Aicardi-Goutières syndrome (ORPHA:51, very rare)
- FAS (Fas cell surface death receptor): Behçet disease (ORPHA:117, occasional)
- CCR1 (C-C motif chemokine receptor 1): Behçet disease (ORPHA:117, occasional)
- STAT4 (signal transducer and activator of transcription 4): Pediatric systemic lupus erythematosus (ORPHA:93552, very rare); Behçet disease (ORPHA:117, occasional)
- SPP1 (secreted phosphoprotein 1): Pediatric systemic lupus erythematosus (ORPHA:93552, very rare)
- MT-CO3 (mitochondrially encoded cytochrome c oxidase III): Genetic recurrent myoglobinuria (ORPHA:99845, frequent)
- LSM11 (LSM11, U7 small nuclear RNA associated): Aicardi-Goutières syndrome (ORPHA:51, very rare)
- ERAP1 (endoplasmic reticulum aminopeptidase 1): Behçet disease (ORPHA:117, occasional)
- IL12A (interleukin 12A): Behçet disease (ORPHA:117, occasional)
- SAMHD1 (SAM and HD domain containing deoxynucleoside triphosphate triphosphohydrolase 1): Aicardi-Goutières syndrome (ORPHA:51, very rare)
- C4A (complement C4A (Chido/Rodgers blood group)): Behçet disease (ORPHA:117, occasional)
- LPIN1 (lipin 1): Genetic recurrent myoglobinuria (ORPHA:99845, frequent)
- RNASEH2A (ribonuclease H2 subunit A): Aicardi-Goutières syndrome (ORPHA:51, very rare)
- IRAK1 (interleukin 1 receptor associated kinase 1): Pediatric systemic lupus erythematosus (ORPHA:93552, very rare)
- DTNA (dystrobrevin alpha): myopathy with myalgia, increased serum creatine kinase, and with or without episodic rhabdomyolysis 2 (OMIM:620971, 2/8)
- IL12A-AS1 (IL12A antisense RNA 1): Behçet disease (ORPHA:117, occasional)
- ARPC5 (actin related protein 2/3 complex subunit 5): immunodeficiency 113 with autoimmunity and autoinflammation (OMIM:620565, 1/2)
- STING1 (stimulator of interferon response cGAMP interactor 1): STING-associated vasculopathy with onset in infancy (OMIM:615934, 2/5)

Genes in whose patients this phenotype was looked for and not seen (1):
- HMGCS1 (3-hydroxy-3-methylglutaryl-CoA synthase 1): congenital myopathy 28 (OMIM:621433, 0/4)

Identifier: HP:0100614
Synonyms: Muscle inflammation
Parent terms: is a Abnormal skeletal muscle morphology; is a Increased inflammatory response
